Organism: Drosophila melanogaster
Source: Gene Ontology annotations
Aspect: biological process
Further genes annotated only to more specific terms: 362
Evidence codes: IMP mutant phenotype

Genes annotated directly (2):
- gskt (gasket): involved in, IMP PMID:17179138
- Smurf (SMAD specific E3 ubiquitin protein ligase): involved in, IMP PMID:23988579

GO term: male gamete generation
Generation of the male gamete; specialised haploid cells produced by meiosis and along with a female gamete takes part in sexual reproduction.
Identifier: GO:0048232
Parent terms: is a gamete generation
Child terms with annotated genes: male meiotic nuclear division (70); spermatogenesis (322); generative cell mitosis (1)
